astrocyte-like glial cell
Drosophila melanogaster, Alliance of Genome Resources curated wild-type expression

Neuropil associated glial cell of the central nervous system that has a dendritic morphology and elaborates inside the associated synaptic neuropil (Awasaki et al., 2008). Their nuclei are found at synaptic neuropil surfaces and they extend branched filiform or lamelliform processes that pervade the neuropil (Hartenstein, 2011). It expresses prospero, which specifies astrocyte-like, rather than ensheathing, fate in lineages that produce neuropil glia (Peco et al., 2016; Kato et al., 2020).

Identifier: FBbt:00100505
Synonyms: ALG; astrocyte; astrocyte-like neuropil associated glial cell; astrocytic glia; dendritic neuropil associated glial cell; reticular glial cell
Parent terms: is a neuropil glial cell
Child terms with annotated genes: embryonic/larval astrocyte-like glial cell (2); adult astrocyte-like glial cell (7)

Genes expressed here (7):
- alrm (astrocytic leucine-rich repeat molecule): (pharate adult stage P13, in situ reporter) PMID:25151265; (pharate adult stage P12, in situ reporter) PMID:25151265; 13 more
- EcR (Ecdysone receptor): (prepupal stage P1, immunohistochemistry) PMID:24361692
- drpr (draper): (adult stage, in situ reporter) PMID:25369313
- htl (heartless): (pharate adult stage P9, in situ reporter) PMID:28674010
- nrv2 (nervana 2): (third instar larval stage, in situ reporter) PMID:29138279
- Gat (GABA transporter): (third instar - cleared gut stage, immunohistochemistry) PMID:25033182; (third instar - uncleared gut stage, immunohistochemistry) PMID:25033182; 43 more
- Eaat1 (Excitatory amino acid transporter 1): (adult stage, in situ reporter) PMID:19369546; (adult stage, in situ reporter) PMID:28564598

Further genes annotated to more specific terms (8):
- vkg (viking)
- speck (speck)
- Gs2 (Glutamine synthetase 2)
- Gsc (Goosecoid)
- ITP (Ion transport peptide)
- Fic (Fic domain-containing protein)
- myo (myoglianin)
- w (white)
